Transcription factor: SETBP1 (SET binding protein 1)
Species: Homo sapiens
Database: ChEA3 tissue library, liver
Content: genes co-expressed with the factor in samples of this tissue

Co-expressed genes (300):
SORBS1, PATJ, USF3, DOP1A, CCDC125, ZBTB20, SHPRH, CLOCK, ADAMTSL3, DICER1, GOLGB1, FGD4, AFF4, CMYA5, SOX5, PIK3C2G, FRK, PPP1R12B, DDX3P1, MRTFB, CTD-2265D6.2, ABCA6, LPP, PPARGC1A, DST,
TSHR, ATXN7, RP11-400G3.5, RALGAPA2, FRS2, SPG11, RLIMP1, PRSS48, NHLRC2, PDE3B, NCOA2, LONP2, ATXN1, SULT1B1, B4GALNT2, PLEKHA5, KIAA1671, A1CF, AKAP13, PHC3, TMEM182, BMP2KL, RNF152, FAM228B, KIAA1217,
CLN5, RC3H1, EXPH5, INTU, SORBS2, SCAPER, RP11-737O24.3, BCL2, FGF13, KCTD9P4, MAGI1, LRP6, RORA, RPS4XP18, VPS13D, ILF2P1, XRN1, FYTTD1P1, FAM47E, NF1, CFAP69, LATS1, RP1-76C18.1, PSD3, DMXL1,
MYO1B, ABCC9, PCDHA4, LDLRAD4, MTRNR2L8, SMAD4, MAGI3, SPATA6L, LCLAT1, NAALADL2, ATXN3, RP11-15J10.8, HNRNPA1P29, RALGAPA1, YBX1P3, DMD, ITSN1, CCDC186, RGPD2, GCNT1P3, VWA8, CFAP57, ZSCAN30, ZNF471, AKAP9,
SF3A3P1, PFN1P2, SERBP1P6, HMGB1P23, CDKL5, SCAF11, ZNF493, ABCB11, SAR1B, KLF8, RAB11FIP1P1, OLA1P3, CYP3A5, PIK3R1, ARHGEF26, SETD2, THRB, MLLT10, BRD10, UNC80, ADAM32, MAP3K2, ZNF652, NR5A2, PLET1,
CTC-281F24.3, NPAP1, HMCN1, MYSM1, RUFY3, MAPK6P3, AC008072.1, MED13, CTD-2339M3.1, MTUS1, ZC3H11D, RPL35P6, INSR, DOCK5, GTF3AP2, AR, GADL1, RP11-108A14.2, MON2, RP1-37M3.8, CCDC30, L3MBTL4, KIAA1328, NR3C2, PSMD8P1,
NIP7P3, CACYBPP1, TBC1D32, RP11-272L13.4, RP11-1060J15.3, KYNU, BRD7P4, HIVEP1, PURA, PROX1, RP11-79J24.1, AGO3, FNDC3A, PHF3, SUPT16HP1, HNRNPA1P54, RP5-1100E15.4, TOR1AIP2, ARHGAP35, SLC16A7, RPL31P20, CAPS2, COG3, SYT2, FKBP1AP2,
ACKR4, BLTP3B, BCAS3, CCNG1P1, SETD7, TSPYL6, MAST4, SLC10A5, RP1-95L4.2, COX6B1P4, RP11-74M13.4, CACNB2, ZNF91, NAV2, AIG1P1, TIGD1, PIK3C2A, LYST, RREB1, AL133247.3, INTS6, SLC7A2, OMG, SYNE2, RP11-925D8.3,
PHLDB2, NOPCHAP1, AFDN, ABCA1, ATP9B, CLMN, GS1-115G20.2, LEPR, UBR3, RAB5CP1, CYCSP38, QRSL1P1, RP11-124L9.2, AC023283.1, RP11-588L15.1, RP11-453E17.4, RP11-677N16.1, BLTP1, TET2, RP11-311B14.1, CCDC122, NMNAT1P1, RELCH, ATP5MFP6, LRRTM2,
OR7A5, ZCCHC2, PDLIM5, MIA3, PTPRK, MARK3P1, RP1-209B9.2, SYNE1, TUT7, MCC, YTHDC2, HNRNPA1P45, MTRNR2L6, GABRB2, RP11-300D11.3, MRPS36P4, SEC63P1, RPS3P2, DUSP16, AKAP11, AC104978.1, NBEAL1, POU5F2, RP11-484L7.2, DCDC1,
MOSPD2, ABHD2, CH17-472G23.4, ARK2C, ZC3H14, EDEM1, DDI2, TJP1, RP11-430H12.2, AL023806.1, TRIP11, NFIA, FSIP2, RP11-575G13.3, EIF4E2P1, NDUFS5P1, KAT6B, CHD6, APOB, RP11-470B22.1, RP11-400G3.3, AASS, ATG2B, KCND3, CLIP1,
REV3L, RP11-226E21.4, KIF21A, BPTF, RP4-682C21.2, LDHAL6EP, RPL36AP33, PRDM2, TSHZ1, HOOK1, STK33, KIF16B, RP11-8L18.2, RPL7L1P3, SLCO1A2, HSPA8P19, RP11-157K17.5, HMGN1P2, HSPE1P28, ENPP1, SRD5A1, ZNF33A, SORL1, NPM1P11, ERVW-1
